Estrogen metabolism
Rattus norvegicus, Wikipathways, Enrichment Map gene sets

Identifier: WP1302

Genes (8):
- Arsl (arylsulfatase L)
- Comt (catechol-O-methyltransferase)
- Cyp1a1 (cytochrome P450, family 1, subfamily a, polypeptide 1)
- Cyp1b1 (cytochrome P450, family 1, subfamily b, polypeptide 1)
- Gstm1 (glutathione S-transferase mu 1)
- Nqo1 (NAD(P)H quinone dehydrogenase 1)
- Sult1a1 (sulfotransferase family 1A member 1)
- Sult1e1 (sulfotransferase family 1E member 1)
